Organism: Rattus norvegicus
Source: Gene Ontology annotations
Aspect: molecular function
Evidence codes: IPI physical interaction

Genes annotated directly (1):
- Hnrnpc (heterogeneous nuclear ribonucleoprotein C): enables, IPI with Apobec1 PMID:9792439

GO term: deaminase binding
Binding to an enzyme that catalyzes the removal of an amino group from a substrate, producing ammonia (NH3).
Identifier: GO:1990827
Parent terms: is a enzyme binding
